Gene set: S Phase
Species: Homo sapiens
Database: Harmonizome dataset Reactome Pathways 2014
Description: The cell cycle phase, following G1, during which DNA synthesis takes place. (Gene Ontology, GO_0051320)
Link: http://www.reactome.org/PathwayBrowser/#/R-HSA-69242
Set type: pathway

Genes (124):
PSMD4 PSMC1 STAG2 LIG1 PSME3 PSMB11 UBA52 MCM8 MNAT1 PSMD14 PSMD1 PSMF1 PSMC2 CDK4 RPA1 WAPL CKS1B RFC4 PSMD12 POLD2 GINS1 CDC25B PSMB8 CDC25A POLE
MYC ORC4 MAX POLD3 RFC1 PSMB1 RPA3 CDK7 RFC2 GINS4 ORC2 PSMD2 ESCO1 PSMD9 SKP2 RFC5 RAD21 CDC45 CDKN1B PSMD10 PSMA8 ESCO2 PSMC4 PSMA5 ORC5
PSMA2 POLA2 ORC3 POLE2 PSMB7 PSMB9 SMC1A CDCA5 CDC6 WEE1 PSME4 RFC3 PDS5A APEX1 CCNA2 PRIM2 CDK2 PSMB4 PSMA6 PSMB2 SKP1 PSMB5 UBC MCM6 DNA2
RPA2 MCM5 CDT1 PSMA3 PSMC6 CCNE1 POLD4 PSMA1 MCM7 CCNA1 PSMA4 PSMC5 PSMB10 POLD1 FEN1 PSMD8 PSMC3 CCNH PSMD11 PRIM1 PSMD3 GINS2 MCM3 STAG1 PSME1
PSMD7 PSMB6 CCNE2 PDS5B MCM2 RB1 MCM4 ORC6 FZR1 POLA1 PSME2 PSMB3 PSMD6 CDKN1A SMC3 CUL1 PSMA7 PSMD13 CCND1 ORC1 PCNA PSMD5 UBB RPS27A
